U6 2'-O-snRNA methylation
Sus scrofa, Gene Ontology annotations

The posttranscriptional addition a methyl group to the 2'-oxygen atom of a nucleotide residue in an U6 snRNA molecule.

Identifier: GO:1990438
Parent terms: is a snRNA 2'-O-methylation
Aspect: biological process
Evidence codes: IEA electronic annotation

Genes annotated directly (1):
- LARP7 (La ribonucleoprotein 7, transcriptional regulator): involved in, IEA
